Schwann cell, Bone marrow
Mus musculus, CellMarker 2.0

Cell Ontology: CL:0002573
Papers: Heterogeneous bone-marrow stromal progenitors drive myelofibrosis via a druggable alarmin axis. Cell stem cell 2020 (PMID 33301706)
Tissue: Bone marrow
Condition: normal

Marker genes (1):
- S100b (S100 protein, beta polypeptide, neural): experiment (PMID 33301706)
